mu-type opioid receptor binding
Macaca mulatta, Gene Ontology annotations

Binding to a mu-type opioid receptor.

Identifier: GO:0031852
Parent terms: is a opioid receptor binding
Aspect: molecular function
Evidence codes: IBA biological aspect of ancestor

Genes annotated directly (1):
- GNAO1 (G protein subunit alpha o1): enables, IBA
